Organism: Mus musculus
Source: Alliance of Genome Resources disease annotations
Evidence codes: IEA electronic annotation

Associated genes (1):
- Alg11 (ALG11 alpha-1,2-mannosyltransferase): implicated via orthology, IEA based on ALG11 (Hsa)

Disease: congenital disorder of glycosylation Ip
A congenital disorder of glycosylation I that is characterized by facial dysmorphism (microcephaly, high forehead, low posterior hairline, strabismus), hypotonia, failure to thrive, intractable seizures, developmental delay, persistent vomiting and gastric bleeding and has material basis in homozygous or compound heterozygous mutation in the ALG11 gene on chromosome 13q14.
Identifier: DOID:0080567
Synonyms: ALG11-congenital disorder of glycosylation; CDG1P; congenital disorder of glycosylation 1p; congenital disorder of glycosylation, type 1P; congenital disorder of glycosylation, type Ip
Parent terms: is a congenital disorder of glycosylation type I; is a autosomal recessive disease
